Gene signatures from one study (part 2 of 2)
Organism: Homo sapiens
Source: MSigDB 2026.2.Hs, chemical and genetic perturbations

423 genes: AATF, ABCB7, ABCC1, ACAT2, ACYP1, ADA, ADK, AGPS, ALDH1A2, ANP32E, ARHGAP19, ARHGDIB, ARHGEF7, ASF1A, ASXL1, ATAD2B, ATN1, ATP11B, ATR, AURKA, AURKB, BARD1, BAX, BCAS2, BLM, BLMH, BRCA1, BRCA2, BTAF1, BUB1, BUB1B, BUB3, CAD, CAMK2B, CASP2, CASP6, CBX1, CBX3, CCNA2, CCNB1, CCNB2, CCND3, CCNE2, CCNF, CCR9, CD1A, CD1B, CD1C, CD1E, CD2AP, CD3D, CD3E, CD47, CDC20, CDC23, CDC25B, CDC25C, CDC27, CDC45, CDC6, CDC7, CDK1, CDKN2C, CDKN3, CDT1, CENPA, CENPC, CENPE, CENPF, CENPX, CEP290, CEP57, CHAF1A, CHEK1, CHEK2, CHI3L2, CHRNA5, CKAP5, CKS2, CLGN, CLINT1, CNOT3, CNOT9, CNTRL, COPS3, COX11, CPSF1, CPSF4, CPSF6, CSNK2A1, CSTF1, CTBP1, CTCF, CTPS1, CXCR4, CYB5B, DBF4, DCBLD2, DCP2, DDB2, DDX11, DDX23, DDX39A, DDX39B, DDX46, DEK, DESI2, DHFR, DHX15, DLEU2, DLGAP5, DNA2, DNAJC5, DNAJC9, DNMT1, DNTT, DPY19L2, DTYMK, DUT, E2F1, EIF3H, ELOVL5, ENSG00000291006, EPHB6, ESPL1, EXOSC2, EXOSC8, EXOSC9, EZH2, FADS1, FANCA, FANCG, FANCI, FASTKD2, FAT1, FDFT1, FEN1, FNBP4, FOXK2, FOXM1, FRG1, FUBP1, FZD2, GATA3, GFRA1, GINS1, GLMN, GLRA2, GMPS, GNA15, GNPAT, GRAP2, GTSE1, GUSBP3, H2AX, H2AZ2, HCFC1, HDAC3, HDAC4, HIRIP3, HLTF, HMGB2, HMGCS1, HMGN1, HMGN4, HMGXB4, HMMR, HNRNPUL1, HPRT1, HSF2, IDH3B, IL10, IL15, ILF3, INSIG1, ITGA4, ITGB3BP, ITM2A, KATNA1, KCTD20, KDM1A, KIAA0930, KIF11, KIF14, KIF20B, KIF22, KIF23, KIF2C, KIFC1, KIN, KNTC1, LARP7, LAT, LBR, LCK, LCOR, LCT, LEF1, LIG1, LIG3, LIG4, LINC00869, LMNB1, LSM4, MACROH2A1, MAD2L1, MAP2K6, MAPRE1, MAT2A, MAZ, MCM2, MCM3, MCM4, MCM5, MCM6, MCM7, MDM2, MED20, MELK, METAP1, MFHAS1, MKI67, MLH1, MPHOSPH6, MPHOSPH9, MRE11, MRPL9, MSH2, MTF2, MYB, MYBL1, MYBL2, NAE1, NASP, NCAPD2, NCAPH, NCK1, NDC80, NELFA, NEMP1, NFATC2IP, NFATC3, NFYA, NFYB, NINL, NOAZFP, NR2C1, NSD2, NUDT21, NUP205, NUP93, OGT, ORC2, PAICS, PAK2, PAQR3, PAXIP1, PCCB, PCLAF, PCNA, PEX1, PFDN4, PHF20, PIKFYVE, PLK4, PNN, POLA1, POLD1, POLD3, POLE, POLE2, POLR2B, POLR2G, POMK, PPP1CC, PPP2R5C, PRIM1, PRKCA, PRKCQ, PRKDC, PRP4K, PRPF4, PRPS1, PRR3, PSIP1, PTDSS1, PTPN22, PTTG1, RAD1, RAD21, RAD51AP1, RAD51C, RAD54L, RAE1, RAG1, RAG2, RALY, RB1, RBBP4, RBBP5, RBBP8, RBCK1, RCBTB2, RCE1, RECQL, RFC3, RFC4, RFC5, RFXAP, RHOH, RIF1, RNASEH2A, RNASEH2B, RNF4, RPA1, RPIA, RPP30, RRM1, RRM2, RTCA, RUNX1, SAC3D1, SEPHS1, SEPTIN6, SH2D1A, SIVA1, SKP2, SLC25A46, SLC7A1, SMARCA4, SMC1A, SMC2, SMC3, SMC4, SMC5, SMPD4, SNRNP200, SNRPA, SNRPA1, SNRPB, SPAG5, SPC25, SRP9, SRPK1, SRSF10, SRSF11, SRSF3, SSBP2, SSRP1, STAG2, STAT5A, STAU2, STIL, STMN1, SUZ12, SYCP2, TAF11, TAF1C, TAF4, TBC1D31, TBCA, TBCD, TCERG1, TCF3, TCF7, TCP1, TFDP1, TFDP2, THAP9-AS1, TIAL1, TIMELESS, TLK2, TMEM106C, TMEM131L, TMEM186, TMPO, TMSB15A, TOP1, TOP2A, TOPBP1, TOX, TPX2, TRAPPC6A, TRAT1, TRBC2, TRIM24, TRIM28, TROAP, TRRAP, TTF1, TTF2, TTI1, TTK, TUBGCP3, TYMS, UBE2C, UBE2I, UBE2S, UBR5, UNG, USP1, VAV1, VPS13A, WDHD1, WDR77, WRN, XPO1, XRCC3, XRCC5, YTHDC2, ZAP70, ZBTB35, ZBTB39, ZNF101, ZNF184, ZNF253, ZNF273, ZNF354A, ZNF43, ZNF84, ZNF85, ZNHIT3, ZWINT
These are: Genes constituting the BRCA2-PCC network of transcripts whose expression positively correlated (Pearson correlation coefficient, PCC >= 0.4) with that of BRCA2 across a compendium of normal tissues. Source: Table 2S: BRCA2-PCCs.
Set name: PUJANA_BRCA2_PCC_NETWORK

118 genes: PPP2R5C, METAP1, RAD51C, TBCA, XPO1, SEC31A, PRKDC, BUB3, PPP1CC, ESPL1, DEK, TFDP1, CNOT3, TCERG1, RPA1, MAT2A, RAD51AP1, SNRPB, RNASEH2B, H2AZ2, AURKA, PRPS1, MCM5, HMGB2, RFC3, NFYB, ATM, DNA2, TMPO, TFDP2, SNRPA1, RB1, SUZ12, CNOT9, SRSF11, DCP2, MCM6, POLA1, POLE, RPIA, CDC7, RAD21, DDX46, MYBL2, RAD54L, LBR, SKP2, MRE11, GINS1, EZH2, TTF2, MCM4, CCNA2, SMC1A, HMMR, TOP2A, ZNHIT3, TOP1, ASF1A, RAD1, MCM2, DDX39A, CHEK2, KIFC1, TAF11, ABCB7, DNMT1, TIMELESS, UBE2C, AATF, RECQL, TCF3, SMC2, NDC80, LMNB1, RBBP8, MAD2L1, CPSF4, FANCI, KATNA1, NCK1, SMC4, COPS3, STAT5A, CHAF1A, SNRPA, RFC4, NAE1, IDH3B, DUT, NOAZFP, EIF3H, CDK1, TOPBP1, NEMP1, MED20, CSNK2A1, PAICS, SSBP2, PCNA, MSH2, BRCA2, RRM1, POLR2B, BLM, NASP, PSIP1, RBBP4, SMC3, PRPF4, CDC20, SLC7A1, DHFR, BRCA1, DDX39B, CAD, NCAPD2, UNG
These are: Genes constituting the BRCA-centered network (BCN). Source: Table 5S: Direct & Indirect.
Set name: PUJANA_BRCA_CENTERED_NETWORK

101 genes: AKT1, MYC, RPA3, ATR, STAT5A, LMO4, ESR1, RELA, CSNK2A1, RAD9A, XRCC6, CREBBP, NELFB, MED1, NBN, MAP2K3, RBBP7, HMG20B, BRCA2, BLM, RB1, FANCG, RAD51, BACH1, JAK1, E2F4, EP300, FHL2, NFKBIA, KPNA2, MRE11, PEX5, ZNF350, MSH6, AURKA, CCND1, CCNE1, CDC25C, ATM, E2F1, AR, SMAD3, FANCA, ACACA, HDAC1, JAK2, NMI, BRAP, CDK4, MCM3, RFC1, ATF1, RBBP4, RPA1, SMC1A, BCCIP, CTBP1, MDC1, TERF2, SP1, CDK2, PRKDC, RFC4, CHEK1, TP53, TP53BP1, BARD1, STAT1, RFC2, SEM1, TERF1, NUFIP1, EMSY, KAT2B, CLSPN, CCNB1, RAD50, MSH2, BAP1, PLK1, CCNA2, BUB1B, RPA2, NPM1, RBBP8, HDAC2, JUNB, TUBG1, MDM2, FANCD2, ABL1, CHEK2, CDK1, SMARCA4, MLH1, ELK1, CDC25A, FLNA, DHX9, PLK3, H2AX
These are: Genes constituting the LIT-Int network of proteins interacting with breast cancer reference proteins BRCA1, BRCA2, ATM, and CHEK2; the interactions were manually curated from the literature. Source: Table 1S.
Set name: PUJANA_BREAST_CANCER_LIT_INT_NETWORK

9 genes: BUB3, CD47, DDX39B, NEMP1, NOAZFP, PAXIP1, SSBP2, TBCA, TOP1
These are: The XPRSS-Int network genes down-regulated in breast tumors from patients with germline mutations in BRCA1 compared to those with the wild type allele. Source: Table 4S: Difference < 0.
Set name: PUJANA_BREAST_CANCER_WITH_BRCA1_MUTATED_DN

55 genes: ASF1A, AURKB, BLM, CAD, CDC20, CDC7, CDK1, CDKN2C, CENPA, CEP57, CNOT9, DDX39A, DEK, DNA2, DNMT1, EXOSC8, EZH2, FOXM1, HMGN4, HMMR, ILF3, KATNA1, LBR, MCM2, MCM4, MCM5, MCM6, MRE11, MSH2, MTF2, MYBL2, NASP, NCAPD2, NCK1, NDC80, PNN, RAD51AP1, RAD54L, RFC3, RFC4, RPA1, RPIA, SH2D1A, SKP2, SMC4, SNRPA, SRSF10, SRSF11, STMN1, TCERG1, TFDP1, TOPBP1, TTF2, UBE2S, USP1
These are: The XPRSS-Int network genes up-regulated in breast tumors from patients with germline mutations in BRCA1 compared to those with the wild type allele. Source: Table 4S: Difference > 0.
Set name: PUJANA_BREAST_CANCER_WITH_BRCA1_MUTATED_UP

757 genes: CHEK2, TMX1, SEM1, EIF2S1, STK24, IL17A, NBR2, POU2AF1, ZNF35, CTR9, PSMA4, ETFA, SELENOF, ZNF250, THAP12, RBBP8, MCM5, NUFIP1, RPL23, ZC3H15, GTSE1, RFC4, PSMA3, LSM1, PA2G4, UBE2C, RPS6, COX11, RBMX, PART1, DLAT, POLG, PSMA1, DPH2, PIAS2, FBLN1, FMO4, RRP7A, FADS1, NSD2, PWP1, MRPL19, ZNHIT3, PFDN4, POLE, IFT20, TCF3, ADNP2, MCM6, CD1C, BRCA2, NMT1, NME1, ATP5PF, WTAP, SNRPE, CHAF1A, AATF, RBBP4, CEP57, EXO1, HSPD1, MOB1A, MAK16, RPL6, SART3, STIL, POLR3C, NEMP1, ANXA13, IRF4, BUB1, HMGCR, EIF5B, HNRNPR, HDGF, AGL, BCAT1, CNBP, SLC1A4, EEF1B2, TOMM40, TPX2, DKC1, LCT, GTF2E1, UBAP2L, KIF14, CD47, MIEF1, SRSF1, CYCS, PSMD3, CCNF, URB2, SEPHS1, NBN, SHMT2, TIMM17A, H2AZ2, CNOT9, PRRC2C, ELAC2, DIMT1, DNA2, NACA, CCT5, CLPX, DHX9, SMC2, CEBPZ, MRPL3, DLD, CHERP, DDX52, SSBP2, RRS1, NUP210, ATXN10, NOX1, SNRPF, KIF2C, WDR43, SRP72, TATDN2, HMGN2, DBF4, GPN1, NOAZFP, BPY2, MED21, NCK1, SET, HDAC2, NDC80, MYO1A, YWHAB, CTCF, C1QBP, PPIG, SRSF3, BET1, RPA1, RAD1, POLR3G, SNRPA, CCT4, NRL, NUP160, KIFC1, KHDRBS1, H3C11, GTF2E2, CD2AP, MYBL2, ATP5MF, TDG, TMEM123, UCK2, MNAT1, CKS2, SMC1A, TSR1, NAA10, LBR, DUSP11, SMPD4, FAM76A, GTF3A, YWHAE, CD1B, EEF1E1, MCM7, CENPC, HDAC1, CLP1, NOLC1, NOP56, SIKE1, IRAK1, TAF9, UTP3, CASP2, DHFR, SNRNP40, FRG1, POLR2G, RIF1, TPP2, SLBP, SNRPB, RPL4, SRP9, RRM1, NGDN, FOXM1, PLCG2, AHSA1, SP100, DESI2, LSM4, RNASEH2A, DDX18, POLE2, TFAM, SNRPD2, IARS1, PRKDC, PPIA, ZBTB24, DDX39B, UBE2G1, CCT3, MIF, MRPL58, UBE2S, CEBPG, KHSRP, EIF5AL1, DCAF7, DBI, BZW1, IL4, ERCC3, HNRNPL, TBC1D31, USP13, HMGN4, SMN1, MFAP1, MAT2A, FAM216A, CDC45, PRPS1, HS2ST1, USP1, SFPQ, HMGB3, CDC123, GTF2H4, TNFRSF17, BCL7A, NAP1L1, TYMS, NOP2, LMNB2, YBX1, EIF4A3, TTK, NCAPD2, BIK, SLC7A6, IPO5, CENPI, SRSF11, RFX5, UBE2E1, RAD9A, UBL4A, PDCD10, BARD1, FDFT1, BAZ1A, RECQL4, PCMT1, PSMB4, ODC1, NUP88, KNTC1, PSMD9, E2F5, DLEU1, SMG7, IARS2, PMPCA, HNRNPM, EZH2, CNOT1, POLR2J, G3BP1, RB1CC1, PTPN2, DNAJC24, PGAP2, GIP, POM121, EIF3M, NECTIN1, PARG, PRMT1, CTAG2, CBFB, SNRPA1, TCP1, NONO, WASHC5, MED20, BLMH, SMARCD1, CDC20, CDKN2C, OGG1, METAP2, TIMELESS, ZBTB33, CNTRL, RPL27, TACR3, NDUFV2, SLC7A1, CDK4, GNL2, TFDP2, CUL4A, GCSH, DLGAP5, GCFC2, RAD51C, HSPA9, SMC4, TRIM31, ACAT2, ATP11B, ZNF195, CTBP1, NPM1, ORC5, CHEK1, CBX3, ERH, GTF2B, IFT25, THAP9-AS1, NFYB, UBE2N, HSP90AA1, PRKRA, PSMC2, HAT1, DARS1, MKI67, PCGF1, PDS5A, CSNK2A1, DCP2, LMNB1, CDV3, TOE1, CAD, FBL, MED24, UTP20, NCBP1, AURKB, DEK, TOP2A, MPHOSPH6, CNOT3, CDC23, MCM2, DNAJC9, EED, RPS27A, MTAP, CDK1, PTTG2, NF1, CHUK, ADA, YBX1P5, NUCLEOLIN, RANBP1, GTPBP1, TXNL4A, MSH2, SEC61G, DDX39A, LSM3, PAX2, PRPF19, SSB, KARS1, HSPH1, CENPF, TFDP1, HMMR, TRIAP1, SMNDC1, TRA2B, ADSL, NAT1, LSM7, ZNF337, CCNA2, DDX46, ILF3, SH2D1A, DGUOK, RBBP6, GTF2A2, RBM14, LYPLA1, FEN1, HNRNPAB, MAGOH, STARD7, TUBGCP3, SUZ12, CDC7, COPS3, DDX21, POP4, ATP13A3, UTP18, NUP62, OIP5, CD1E, RCC1, DDX10, TBP, KIF11, RECK, MAD2L1, TM9SF4, ACLY, TIMM8A, EIF4E, FUBP1, MYC, TARDBP, MCM3, PLAGL2, DHX15, NR1I2, TTC39A, CDC6, RRM2, AURKA, HMGB1P8, IDO1, INSIG1, SRSF9, ZNF43, C1D, ILF2, PRMT3, PCNA, SMARCA5, PTTG1, SYNCRIP, RFC5, ADNP, GEMIN2, PAXIP1, FANCI, MTA1, LARP7, PPP2R5C, POP5, NSL1, PPP2R5E, SLC16A1, TTF1, PPP1CC, HPRT1, RNFT2, NSA2, WDR77, SQLE, RNF126, DLST, MTERF1, SMC3, MRE11, POLA1, UBA2, PNN, CPSF6, RNASEH1, TAF2, ZNF22, MCM4, PAICS, SNRPD3, PSMC6, LCK, RECQL, BTF3P11, COX7B, GLMN, WEE1, THOP1, SLC25A5, CENPE, SNRPC, NDUFB3, NOP16, DUT, ARHGAP11A, COX6C, SYK, ANAPC5, H4C3, TAF5, MELK, TRIP13, PSMC3IP, NCBP2, MAPKAPK5, WRN, TCF20, IDH3B, TTI1, RAD21, VBP1, TMEM243, NUDT1, SPC25, ATIC, AFF2, PTMA, BUB1B, STAT5A, RPA3, PRDX1, RNF2, PSME2, HSPA8, PPP2R1B, CSE1L, HK2, HSPA4, NOP14, PARP1, EXOSC8, CDT1, PRR3, SLC7A5, RCN2, TOPBP1, PSMA2, UNG, TBCA, RRP1B, RAD51AP1, SSRP1, ACTL6A, RPS7, HMGN1, YAF2, POLE3, VRK1, FDPS, CCNC, SMARCA4, PGK1, PCLAF, ANP32E, CCNB2, DNMT1, PLK1, BOLA2, CNIH1, RUVBL1, RNASEH2B, GSPT1, TCERG1, HMGN3, TTF2, CHRNA5, U2AF1, DUSP7, ARHGAP19, TUBA1B, PSIP1, DTYMK, NAE1, EIF2S2, ISG20L2, ITGB3BP, TFAP4, KRAS, IDI1, KIF20B, PARP2, TOP1, SNX4, ACYP1, HIRA, BRCA1, UBE2I, GNB3, OXSR1, MTX2, BAZ1B, CTPS1, GOLIM4, GNA13, ANAPC10, H2AZ1, MTDH, PRPF4, HAUS3, CCNE2, MSH6, RMND5A, AP3S1, DMAC2L, EIF3H, TCL1A, BLM, TFRC, WNT11, PNO1, TMPO, CCT8, HNRNPA2B1, LSM5, LARP4B, TAF4, RHOH, RIMS1, SRSF2, SMARCC1, GINS1, CENPA, MPHOSPH10, PELP1, MTF2, NFATC2IP, CPT1A, RFC3, ABCE1, GMPS, NPM3, SSBP1, GSR, PUM3, ATR, HSPE1, TGDS, TCEA1, STMN1, DNTTIP2, PFAS, PAFAH1B3, MSH5, KRT20, TAF11, RBCK1, SPAG5, PLK4, ZWINT, DCK, KPNA2, CD19, CAPZA1, GNPAT, PPID, LAMC2, KATNA1, BTF3, CCT2, WDHD1, TP53TG1, ATM, SNRPB2, NASP, LDHB, AIMP1, EXOG, FGF8, FABP5, PSMA6, NUTF2, EPB41, LARP4, GPR18, ASF1A, PRDX3, OXA1L, RBM34, PRPSAP2, DPM1, TMEM131L, KHDRBS2, SRP19, XPO1, ATP5PO, PFDN6, HMGB2, UCHL3, RAN, CD79B, XPNPEP1, SNRNP200, GALNT1, KRT76, LIG1, MED6, ABCC10, METAP1, KDM4A, HNRNPF, ABCB7, SNRPG, RB1, ATP5MJ, SREK1IP1, RPIA, SRSF10, HNRNPH1, NHP2, CPSF4, NSUN6, YY1, SAR1A, XRCC6, MYBPH, IMMT, MPHOSPH9, TMEM106C, TRIM24, CCNB1, POT1, MTHFD2, SUMO1, LDHA, RAD54L, KYAT3, GCH1, PIK3CG, SMARCB1, NUP205, PPP1R8, NUP153, TROAP, LPXN, POLR2H, XRCC5, BOP1, PSMA5, EIF4H, TAF5L, ATG12, DNAJC2, ZBTB35, PABPC1, MTCP1, BUB3, KLHL23, CKS1B, POLR2B, LSM6, ESPL1, FTSJ1, RGS13
These are: Genes constituting the CHEK2-PCC network of transcripts whose expression positively correlates (Pearson correlation coefficient, PCC >= 0.4) with that of CHEK2. Source: Table 2S: CHEK2-PCCs.
Set name: PUJANA_CHEK2_PCC_NETWORK

168 genes: LMNB1, NSD2, COPS3, ATP11B, HMGN4, BRCA1, TCF3, ANP32E, KATNA1, ASF1A, MCM6, NFATC2IP, AURKA, UBE2S, ILF3, DUT, METAP1, TMPO, CD1C, RBBP8, CBX3, POLE, MPHOSPH9, CCNA2, GINS1, TFDP2, PPP1CC, RECQL, SRSF11, SRSF3, KIFC1, CNTRL, TOP2A, SMC4, FUBP1, GTSE1, SNRPA, NOAZFP, PRPF4, CPSF4, EIF3H, CDC7, SPC25, NDC80, ZNHIT3, SRSF10, STMN1, ABCB7, TCERG1, RPIA, UNG, RHOH, DDX39B, ATM, CENPC, PPP2R5C, CHAF1A, HMGB2, SKP2, RNASEH2B, AURKB, UBE2C, POLA1, RRM1, NASP, MRE11, TIMELESS, ZBTB35, USP1, HMMR, CDK1, DNAJC9, BRCA2, DCP2, CNOT3, CDKN2C, ZWINT, MTF2, RIF1, RAD51C, SNRPA1, TBCA, ZNF43, RB1, RFC3, RAD21, PRKDC, DNMT1, DDX39A, STAT5A, PRPS1, PCLAF, CTCF, MCM4, MSH2, SMC2, TAF11, XPO1, MAD2L1, POLR2B, SUZ12, BUB3, TOPBP1, CD47, NCK1, KNTC1, EXOSC8, IDH3B, CASP2, DNA2, PAXIP1, RPA1, HMGN1, NAE1, PAICS, NEMP1, FANCI, SNRPB, NFYB, PNN, MKI67, PLK4, BLM, CHEK2, SMC1A, CENPA, CCNF, LARP7, RAD54L, SH2D1A, FOXM1, CAD, RFC4, TMEM131L, H2AZ2, FRG1, TOP1, NCAPD2, CNOT9, SLC7A1, SMC3, DHFR, RAD51AP1, MYBL2, TFDP1, SEC31A, LBR, BLMH, PSIP1, KIF20B, ESPL1, EZH2, MAT2A, AATF, MCM2, DDX46, TTF2, SSBP2, CSNK2A1, ACYP1, PMS2P3, DEK, RBBP4, MCM5, PCNA, CDC20, USP49, CEP57
These are: Genes constituting the XPRSS-Int network: intersection of genes whose expression correlates with BRCA1, BRCA2, ATM, and CHEK2 in a compendium of normal tissues. Source: Table 2S: XPRSS-Int.
Set name: PUJANA_XPRSS_INT_NETWORK

Publication: Pujana MA et al., PMID 17922014
Datasets: GSE6534
Abstract: Many cancer-associated genes remain to be identified to clarify the underlying molecular mechanisms of cancer susceptibility and progression. Better understanding is also required of how mutations in cancer genes affect their products in the context of complex cellular networks. Here we have used a network modeling strategy to identify genes potentially associated with higher risk of breast cancer. Starting with four known genes encoding tumor suppressors of breast cancer, we combined gene expression profiling with functional genomic and proteomic (or 'omic') data from various species to generate a network containing 118 genes linked by 866 potential functional associations. This network shows higher connectivity than expected by chance, suggesting that its components function in biologically related pathways. One of the components of the network is HMMR, encoding a centrosome subunit, for which we demonstrate previously unknown functional associations with the breast cancer-associated gene BRCA1. Two case-control studies of incident breast cancer indicate that the HMMR locus is associated with higher risk of breast cancer in humans. Our network modeling strategy should be useful for the discovery of additional cancer-associated genes.
